Organism: Homo sapiens
Source: miEAA, GO Annotations indirect mature

microRNAs (2):
hsa-miR-26b-5p hsa-miR-335-5p

microRNA set: aldehyde oxidase activity (GO:0004031)
